Mitchell syndrome
Rattus norvegicus, Rat Genome Database disease ontology annotations

A peroxisomal disease characterized by progressive episodic demyelination, sensorimotor polyneuropathy, and hearing loss that has material basis in heterozygous mutation in the ACOX1 gene on chromosome 17q25.1.

Identifier: DOID:0070516
Synonyms: MITCH
Parent terms: is a autosomal dominant disease; is a demyelinating polyneuropathy; is a Hearing Loss; is a peroxisomal disease
Evidence codes: ISO sequence orthology

Genes annotated directly (1):
- Acox1 (acyl-CoA oxidase 1): ISO from OMIM; ISO from ClinVar PMID:16199547
